AU565
Homo sapiens, Enrichr library DepMap WG CRISPR Screens Sanger CellLines 2019

Set type: genes whose CRISPR knockout reduces the fitness of a cancer cell line
Resource: https://depmap.org/

Genes (253):
AAGAB, ABHD17B, ACAT1, ACO2, ACTB, ACVR2A, ADNP, ADORA2A, AGAP6, ALDOC, ALG10, ANKHD1, ANLN, AP1B1, ARHGAP11A, ARMC5, ASB3, ASH2L, ATAD1, ATP5F1B, BAP1, BAZ1B, BDP1, BIRC6, BOD1L1,
BTLA, C1orf87, C2orf76, C6orf62, C9orf153, C9orf85, CAD, CCDC174, CCDC51, CD36, CDK12, CDK4, CELSR2, CENATAC, CEP192, CFAP20, CHD4, CHIC2, CHORDC1, CIRSR, CNEP1R1, COX7C, CRLS1, CRTC2, CSH1,
CSNK2A1, CSNK2A3, CSTA, CTPS1, CTU2, CXCL11, DDX42, DDX51, DEFB114, DHPS, DLD, DNAJC9, DNM1L, DOHH, DYRK1A, EDN1, EIF2B1, EIF4G1, EIF4G2, ELP5, ELP6, EMC7, ERBB2, ERBB3, ERGIC2,
FBXL3, FBXO11, FBXW7, FCGR1A, FMC1-LUC7L2, FNBP4, FOXA1, FPGS, FRG2B, FTSJ3, GABPB1, GART, GET1, GET3, GET4, GKAP1, GLYATL1, GSK3B, GTF3C3, GTF3C4, GTF3C5, GYPE, H2AX, H2BC18, H2BC21,
H2BC5, HELLS, HEPN1, HGS, HIGD1A, HPR, HSF1, HUWE1, IDE, IDH3A, IL18, IMMT, ING3, INTS12, IREB2, ISCA1, ISY1-RAB43, ITGB5, KATNB1, KCTD10, KRTAP4-12, KRTAP9-2, KRTAP9-6, KXD1, LCE1C,
LCE2B, LGALS9, LRPPRC, LSM1, LYRM7, MAPKAP1, MARCHF5, MBTD1, MCL1, MCTS1, MFN1, MICOS10, MLST8, MORF4L1, MRGBP, MRPL13, MRPL37, MRPL42, MRPS11, MRPS27, MRPS31, MRPS33, MS4A13, MT1H, MVD,
NAMPT, NARS2, NBAS, NDUFS5, NFYB, NHLRC2, NMT1, NOC4L, NOTCH2NLA, NSMCE1, NSMCE3, NSMCE4A, NT5C3B, NUP58, NXF1, NXF2, OOSP2, PALS2, PARL, PCYOX1L, PFN1, PGAM1, PIK3C3, PIK3CA, PNISR,
PPIL1, PPP1R15B, PPP2CA, PPP2R2A, PPP2R3C, PRP4K, PRPS1, PSMC5, PSMG2, RAB10, RBBP7, RBM43, RFPL4A, RICTOR, RMI1, RUMY4, RWDD4, S100G, SAAL1, SDHB, SDHD, SGF29, SLC20A1, SLC35A3, SLC4A7,
SMAD4, SNAP23, SNRNP48, SPDEF, SPTLC2, SRP14, SRSF6, STX4, STXBP3, SUPT4H1, SUZ12, TAAR1, TACC3, TADA2B, TAF1D, TAFAZZIN, TAS2R46, TBL1XR1, TCEAL7, TFAP2C, TGIF1, TIMM23, TMEM236, TMEM242, TMEM258,
TNPO1, TPTE2, TRIR, TRPS1, TYMS, UBA6, UBE2N, UBE3D, UGT1A9, UMPS, URM1, USP7, VAMP4, VDAC2, VHL, VPS16, VPS33A, VPS37A, VPS4B, WAPL, YES1, YPEL5, ZFAND1, ZNF69, ZNF732,
ZNF83, ZRSR2, ZSCAN4
